Compound: (+/-)-Terreic acid
Species: Homo sapiens
Database: Probes & Drugs

Targets (10):
- CYP2C19 (cytochrome P450 family 2 subfamily C member 19): biochemical pActivity 6.8
- FBXO3 (F-box protein 3): biochemical pActivity 4.65
- FFP: biochemical pActivity 5.4
- HSD17B10 (hydroxysteroid 17-beta dehydrogenase 10): biochemical pActivity 5.3
- IMPA1 (inositol monophosphatase 1): biochemical pActivity 5.0
- KDM4E (lysine demethylase 4E): biochemical pActivity 5.05
- LEF: biochemical pActivity 4.6
- MAPT (microtubule associated protein tau): biochemical pActivity 5.7
- RORC (RAR related orphan receptor C): biochemical pActivity 5.3
- TP53 (tumor protein p53): biochemical pActivity 4.8
